Organism: Xenopus laevis
Source: Alliance of Genome Resources disease annotations
Evidence codes: IEA electronic annotation

Associated genes (4):
- aire.L (autoimmune regulator L homeolog): implicated via orthology, IEA based on AIRE (Hsa)
- gh1.L (growth hormone 1 L homeolog): implicated via orthology, IEA based on GH1 (Hsa)
- gh1.S (growth hormone 1 S homeolog): implicated via orthology, IEA based on GH1 (Hsa)
- ghrh.L (growth hormone releasing hormone L homeolog): implicated via orthology, IEA based on GHRH (Hsa)

Disease: autoimmune polyendocrine syndrome type 1
An autoimmune polyendocrine syndrome that is inherited in an autosomal recessive fashion, which is characterized by abnormal functioning of the immune system that causes auto-reactivity against endocrine organs.
Identifier: DOID:0050167
Synonyms: APS1; APS I; APS type 1; autoimmune polyendocrine syndrome type I, with or without reversible metaphyseal dysplasia; autoimmune polyendocrinopathy-candidiasis-ectodermal dystrophy; autoimmune polyendocrinopathy syndrome type 1
Parent terms: is a autoimmune polyendocrine syndrome
